Organism: Rattus norvegicus
Source: Gene Ontology annotations
Aspect: biological process
Evidence codes: IEA electronic annotation; IEP expression pattern; ISO sequence orthology

Genes annotated directly (3):
- Tnfsf4 (TNF superfamily member 4): involved in, IEA; ISO
- Mthfd1-ps1 (methylenetetrahydrofolate dehydrogenase, cyclohydrolase and formyltetrahydrofolate synthetase 1, pseudogene 1): involved in, IEP PMID:3264158
- Mthfd1 (methylenetetrahydrofolate dehydrogenase, cyclohydrolase and formyltetrahydrofolate synthetase 1): involved in, IEP PMID:3264158

GO term: response to nitrogen dioxide
Any process that results in a change in state or activity of a cell or an organism (in terms of movement, secretion, enzyme production, gene expression, etc.) as a result of a nitrogen dioxide (NO2) stimulus.
Identifier: GO:0035713
Synonyms: response to NO2
Parent terms: is a response to nitrogen compound; is a response to oxygen-containing compound
Child terms with annotated genes: cellular response to nitrogen dioxide (1)
